Curated Gene Ontology annotations of one organism
Evidence codes: ISS sequence or structural similarity

mitochondrial inner membrane (cellular component, GO:0005743)
- MT-CYB (Cytochrome b): located in, ISS

Organism: Oreoscaptor mizura
